# phosphatidylinositol-3-phosphate biosynthetic process (GO:0036092)

Organism: Mus musculus
Source: miEAA, GO Annotations indirect mature

microRNAs (40):
mmu-miR-105, mmu-miR-1195, mmu-miR-125a-5p, mmu-miR-129-5p, mmu-miR-142a-5p, mmu-miR-150-5p, mmu-miR-15a-5p, mmu-miR-17-5p, mmu-miR-1896, mmu-miR-1946a, mmu-miR-1971, mmu-miR-1981-5p, mmu-miR-1b-5p, mmu-miR-212-5p, mmu-miR-290a-3p, mmu-miR-292a-3p, mmu-miR-297b-3p, mmu-miR-301b-3p, mmu-miR-3087-3p, mmu-miR-3089-5p, mmu-miR-30e-5p, mmu-miR-3110-5p, mmu-miR-324-3p, mmu-miR-346-5p, mmu-miR-3470b,
mmu-miR-351-5p, mmu-miR-376c-3p, mmu-miR-466a-3p, mmu-miR-466b-3p, mmu-miR-466c-3p, mmu-miR-466d-3p, mmu-miR-466e-3p, mmu-miR-466f-3p, mmu-miR-466p-3p, mmu-miR-467a-5p, mmu-miR-467f, mmu-miR-467g, mmu-miR-5125, mmu-miR-5127, mmu-miR-9-5p
